Curated Gene Ontology annotations of one organism
Evidence codes: ISS sequence or structural similarity

mitochondrion (cellular component, GO:0005739)
- EAT1 (Ethanol acetyltransferase 1): located in, ISS

acetyl-CoA hydrolase activity (molecular function, GO:0003986)
- EAT1: enables, ISS

Organism: Williopsis jadinii
